# MP_ABSENT_SPERM_AXONEMAL_CENTRAL_PAIR

Organism: Mus musculus
Source: MSigDB 2026.2.Mm, Mammalian Phenotype Ontology

missing the central pair of microtubules in the sperm axoneme, thereby forming a 9 + 0 pattern instead of the normal 9 + 2 pattern

Members (15):
- Lrrc46 (leucine rich repeat containing 46)
- Styxl1 (serine/threonine/tyrosine interacting-like 1)
- Spag6l (sperm associated antigen 6-like)
- Ttc21a (tetratricopeptide repeat domain 21A)
- Cfap44 (cilia and flagella associated protein 44)
- Spag16 (sperm associated antigen 16)
- Armc2 (armadillo repeat containing 2)
- Tpgs1 (tubulin polyglutamylase complex subunit 1)
- Pla2g3 (phospholipase A2, group III)
- Cfap206 (cilia and flagella associated protein 206)
- Poc1b (POC1 centriolar protein B)
- Katnb1 (katanin p80 (WD40-containing) subunit B 1)
- Cfap65 (cilia and flagella associated protein 65)
- Cfap70 (cilia and flagella associated protein 70)
- Cfap43 (cilia and flagella associated protein 43)

Exact source: MP:0031352
